Organism: Homo sapiens
Source: Enrichr library ARCHS4 IDG Coexp
Set type: genes whose expression correlates most with the named gene across public RNA-seq samples
Resource: http://amp.pharm.mssm.edu/archs4

Genes (299):
KRT8, FAT2, MDGA1, SRCIN1, NECTIN1, ADCY1, PRRC2B, PRKCZ, ABCA3, TMEM94, MTCL2, CLSTN3, CABP1, KIF3C, RHBDL3, ADGRL1, KCNT1, TPPP, WNK2, PTOV1, HSPB1, LRP3, CASKIN1, KNDC1, GTF2I,
CALM3, SCAMP5, IQSEC2, GAS7, NAPB, OBSL1, JPH3, BRSK2, UNC5A, RIMS4, NDRG4, SH3GLB2, PITPNM3, STXBP1, RAI1, ABCA2, SHC3, IGSF3, SLC17A7, SLC6A17, NLGN2, FAM168A, SYT7, CEND1, CHN1,
AGAP3, ESRP2, RAB11FIP3, TFF1, PLXNB3, PALM, NFASC, DAB2IP, SYP, TEF, DIRAS2, KCNC3, DNAJC6, SEPTIN5, MCF2L, CPLX2, BSN, LGI3, SNAP25, NRXN2, CEP170B, PACS2, NYAP1, GRIN1, SEZ6L2,
APC2, NCS1, CTNND2, ADAM11, NCAM1, HS6ST1, ARHGEF25, SMARCA4, DYNC1H1, ATP2B3, GALNT17, KIF1A, ARHGEF4, FAM219A, ZNF512B, GABBR1, ATN1, SLC22A17, SORT1, ZC3H7B, RIMS3, SNCB, PLCG1, ATP13A2, TUBB4A,
ATP9A, APP, ADORA1, DNM1, DBNDD1, CIC, CPLX1, ABAT, FAM131B, KIF1B, C14orf132, PLXNB1, PI4KA, MTSS2, GDI1, GSE1, TMEM59L, EEF1A2, SYT1, MAPK8IP3, GREB1, LRRC4B, CCDC85C, CIT, SV2A,
STX1B, SEPTIN8, HPCAL4, PIP4K2B, SACK1H, GFRA1, CACNA1H, SULT4A1, SYNGAP1, BTBD2, DLG5, LMTK3, MAP1A, CACNG7, DLG4, NGEF, ARNT2, L1CAM, AKT1, SYN1, MARCKSL1, PDZD4, DIRAS1, OLFM1, KCNJ4,
PPFIA4, TRIM37, DVL3, PTPRS, PLEKHG5, GPRIN1, ARHGAP33, PHF24, PODXL2, DLGAP1, SYN2, INTS1, KCNQ2, DCTN1, GATA3, ELAVL3, FBXL19, HCN2, CLIP3, THRA, SYT11, ATP2B2, APLP1, CLSTN1, ENC1,
MAPK8IP1, TMEM132A, SLC6A7, TTBK1, TNPO2, CADM4, NEO1, SCRIB, ACAP3, PCDHGC5, ARHGAP35, RP5-1187M17.10, SNPH, SPTAN1, BMP7, CRTC1, PHYHIP, CNTNAP1, GIT1, CLIP2, BRSK1, MTURN, PIP5K1C, RAB6B, SPTBN2,
UNC13A, DUSP8, DDR1, PSD3, MINK1, DOCK3, PRKAR1B, YWHAG, KCNJ9, LONRF2, CDC42BPB, KIAA0513, SEPTIN3, HECTD4, GNAO1, VANGL2, ADGRB2, GPRC5B, CERS1, MGAT5B, STMN3, MAPT, TOM1L2, NPTXR, ARHGAP21,
PKD1, PRR36, PPFIA3, SPTBN4, KLC2, SGSM2, BCAS3, DYNLL2, FAIM2, RUNDC3A, IGSF8, CAMK2A, KIFC2, MAPRE3, AGAP1, CELF3, ATP1B2, NACC2, IQSEC3, ASPNAT, ULK1, CADM3, LLGL1, MAP3K10, CA11,
TAOK2, KCNA2, PPP2R2C, APBA2, FAM168B, ZBTB12, CTIF, B4GALNT4, PNMA8B, PACSIN1, SBF1, UBA1, SLC25A23, NPDC1, PRRC2A, SLC8A2, MEGF8, GNB1, RTN4RL1, SREBF2, RET, PLXNA1, PSD, MAPK8IP2, NCDN,
SYNGR1, JPH4, SLC12A5, CHD5, CNTFR, CDH24, LSM14B, RPH3A, ATP1A3, TMEM151B, FAM163B, KRT80, KIF5A, PRRT2, SULF2, B3GAT1, LYNX1, TBC1D16, AGAP2, RAB3A, DNAJB2, PIK3R2, CORO2B, CELSR3

Gene list: CELSR2 IDG GPCR ARCHS4 coexpression
